Organism: Macaca mulatta
Source: Gene Ontology annotations
Aspect: molecular function
Evidence codes: IBA biological aspect of ancestor; IEA electronic annotation

Genes annotated directly (4):
- DDX1: enables, IEA
- G3BP1 (G3BP stress granule assembly factor 1): enables, IEA; IBA
- RAD54L2 (RAD54 like 2): enables, IEA
- SETX (senataxin): enables, IEA

Further genes annotated to more specific terms (3):
- UPF1
- DHX9
- PIF1

GO term: DNA/RNA helicase activity
Unwinding of a DNA/RNA duplex, i.e. a double helix in which a strand of DNA pairs with a complementary strand of RNA, driven by ATP hydrolysis.
Identifier: GO:0033677
Synonyms: ATP-dependent DNA/RNA helicase activity
Parent terms: is a helicase activity; is a ATP-dependent activity, acting on DNA; is a ATP-dependent activity, acting on RNA; is a catalytic activity, acting on RNA
Child terms with annotated genes: 5'-3' DNA/RNA helicase activity (3); 3'-5' DNA/RNA helicase activity (1)
